Set: ctsh
Organism: Homo sapiens
Source: Harmonizome dataset GeneRIF Biological Term Annotations
Set type: biological term
Association: gene-biological term associations from literature-supported statements describing functions of genes
Measurement: association by literature curation
cathepsin H. The protein encoded by this gene is a lysosomal cysteine proteinase important in the overall degradation of lysosomal proteins. It is composed of a dimer of disulfide-linked heavy and light chains, both produced from a single protein precursor. The encoded protein, which belongs to the peptidase C1 protein family, can act both as an aminopeptidase and as an endopeptidase. Increased expression of this gene has been correlated with malignant progression of prostate tumors. [provided by RefSeq, Mar 2010] (NCBI Entrez Gene Database, 1512)

Genes (9):
AKR1B1, CENPI, CTSD, CTSH, CTSK, P3H2, SCO2, SLC39A5, ZNF644
